# ZNF235 (zinc finger protein 235)

Organism: Homo sapiens
Source: ChEA3 tissue library, ovary
Content: genes co-expressed with the factor in samples of this tissue

Co-expressed genes (300):
MS4A5, ZNF624, RP1-7G5.5, RP11-216M21.9, OR5AN1, MYO1A, GPA33, OR7D4, RP11-552E4.3, CXorf66, C11orf40, FAM238B, RP11-726G23.12, GLYATL3, OLFM4, APOBEC1, OR7D1P, RP11-807E13.2, PHGR1, RP11-535N6.2, EPS8L3, ZNF971P, DEFA6, RP11-160N1.11, RP11-680G24.1,
RP1-128O3.5, RP11-230C9.1, AP000275.64, ATG4AP1, RP11-68D16.1, RP11-123C5.5, CHCHD2P5, RP11-701B6.1, SSMEM1, MEP1A, RP11-432I13.5, RP11-43A1.1, PRMT5P1, RP4-682E18.1, RP11-169D4.3, MTND4P11, DAMA-236L13.19, CYCSP38, RP11-626A5.2, ZNF625-ZNF20, TRIM60P17, PHB1P14, RP11-116B19.2, AC009965.1, PARP4P3,
RFKP2, AIFM1P1, HMGB1P12, RP11-319C21.1, RP1-138B7.4, CMB9-14B22.1, RPL21P121, ALG3P1, AC004004.2, AC024937.2, RPL7AP65, RP11-301G23.1, CH17-248H7.3, RP11-111F5.6, AC005077.5, PCDH8P1, UBE2V2P2, CLCN1, SUMO2P3, GAPDHP42, CLLU1, OR4G11P, LY6G6D, APOOP4, RP11-383G10.3,
AC004837.3, RP11-368M16.7, RP11-504G3.4, HMGB1P31, RAD21L1, RPS6P16, USP9YP4, EIF4E2P2, RSL24D1P4, TMEM238L, MTCO1P42, RP11-378J18.6, SFTPA1, PIWIL1, RP11-1099M24.8, C1orf146, RPL21P103, AC004938.5, RP5-1061H20.3, INSL3, RP11-719K4.3, LGALS4, DUX4L4, RPL30P4, RP1-49C23.1,
RP1-177A13.1, AC074121.4, C9orf57, DDC, CTC-505O3.1, RP11-83M16.1, GAPDHP67, HNRNPA1P19, PCOTH, RP11-366L18.1, RP13-580B18.1, AC006539.2, DUX4L28, RPL7P26, HSPE1P6, FAM3D, NACAP6, RP11-164A6.1, CYP2S1, CCT5P1, RP11-546B8.5, GMCL2, RP11-156F23.2, RPS15AP24, RPS12P18,
TPTE2P5, RPL12P36, RP11-73B2.6, RP11-603K19.1, CFC1, RP11-611L7.2, DPEP1, SFTPC, SPATA7, CTD-2224J9.8, CDX2, PABPC5, RP4-675G8.3, EIF4A2P4, RP1-273G13.2, STX19, HEPH, VN1R1, RP11-407P18.1, PRH1, PFN1P11, MCRIP2P1, FDPSP8, KRT18P46, RP11-27M5.1,
NPIPB7, RP11-1212A22.7, CAMKMT, NACAP5, AHCYP4, PPP1R14D, PPP1R42, SLC18A2, AC013262.1, RP11-416L21.1, IGHVII-28-2, CTD-2183H9.3, NYAP2, RP11-405A12.1, RP11-445N18.3, C8orf74, TRIM34, RPS15AP38, PSMD4P1, KB-226F1.4, TMPRSS12, CCNI2, SPDYE8, SLC25A5P3, RP11-26H16.1,
AADACL3, PEBP1P2, CELP, OTOP1, BPIFA3, RP11-112N19.2, CTD-2515H24.1, RP11-433O3.1, ARL6IP1P3, HMGB1P9, AC104634.3, CLRN3, RP11-240E2.2, RALGPS1, RP11-64D22.1, PBOV1, BNIP5, SMIM24, RPL7P45, PLEKHD1, GJD4, HMGCS2, ESAM, GALNTL5, CTD-2561J22.2,
RP11-662B19.1, TMEM143, CTD-2290P7.1, AC097711.1, SYN3, TPT1P14, RP11-200A13.2, LY6G6F, SPDYE17, RPL23AP78, CABCOCO1, AC007041.2, RP11-366M4.1, RP11-381E24.1, PDCD5P2, STARD6, ERN2, PIP5K1B, LDHC, CWH43, GGNBP1, SUN5, CTB-167G5.6, RP1-303A1.1, RPL23AP15,
CASQ2, PABPC1P11, PRSS3, FBXW12, XXBAC-B444P24.10, RP11-734J24.1, AC005019.2, KRT18P49, RP11-791G16.2, PRH2, BCO2, ENPP6, ARPC3P5, MTCO1P18, HCN1, HSPE1P2, UQCRBP1, EEF1E1-BLOC1S5, PDILT, OR51G2, AB019441.29, FBXW10, TBX6, TERB1, CES2,
UTY, CCDC172, AP000281.1, CD160, MS4A8, ZNF18, VTI1BP1, ADGRB3, HSD17B7, PRAMEF2, APOOP5, LRRC10, GNL2P1, RPL23AP34, RP11-255M6.1, FMO2, DYNAP, TXNP4, VN1R2, RPS20P2, RP11-84H6.1, C10orf67, RP11-385J1.3, VTI1BP2, RP11-400K9.1,
RPL23AP18, RP11-12D5.5, AC074141.1, GUCY2C, RP5-878I13.1, ENO1P2, FSAF1, GAS2, GPR15LG, RP11-454P7.3, RP11-480I12.9, TMSB4Y, PPIAP19, DUSP28, AGBL2, SEC14L6, DUXA, MTHFD2P1, VDAC1P7, TFF3, RP11-96L14.7, GPR32, AC005255.6, RP11-681N23.1, RP11-231P20.2
